GRP
Homo sapiens, Harmonizome dataset Guide to Pharmacology Protein Ligands of Receptors

gastrin-releasing peptide. This gene encodes a member of the bombesin-like family of gastrin-releasing peptides. Its preproprotein, following cleavage of a signal peptide, is further processed to produce either the 27 aa gastrin-releasing peptide or the 10 aa neuromedin C. These smaller peptides regulate numerous functions of the gastrointestinal and central nervous systems, including release of gastrointestinal hormones, smooth muscle cell contraction, and epithelial cell proliferation. These peptides are also likely to play a role in human cancers of the lung, colon, stomach, pancreas, breast, and prostate. Alternative splicing results in multiple transcript variants encoding different isoforms. [provided by RefSeq, Jul 2008] (NCBI Entrez Gene Database, 2922)

Link: http://www.guidetopharmacology.org/GRAC/LigandDisplayForward?ligandId=2922
Set type: ligand (protein)
Association: receptor-ligand (protein) associations by expert curation
Measurement: association by literature curation

Genes (2):
- NMBR (neuromedin B receptor)
- GRPR (gastrin releasing peptide receptor)
